PMC2677763 F7a
Homo sapiens, Enrichr library PFOCR Pathways 2023

Study: PMC2677763
Set type: genes read from a pathway figure of a published paper
Resource: https://pfocr.wikipathways.org/

Genes (54):
- GSS (glutathione synthetase)
- JUN (Jun proto-oncogene, AP-1 transcription factor subunit)
- MAF (MAF bZIP transcription factor)
- ATF5 (activating transcription factor 5)
- GSTO2 (glutathione S-transferase omega 2)
- GPX2 (glutathione peroxidase 2)
- HMOX2 (heme oxygenase 2)
- GSTA4 (glutathione S-transferase alpha 4)
- FOSB (FosB proto-oncogene, AP-1 transcription factor subunit)
- UGT8 (UDP glycosyltransferase 8)
- UGT8A
- BATF (basic leucine zipper ATF-like transcription factor)
- GSTM3 (glutathione S-transferase mu 3)
- JUNB (JunB proto-oncogene, AP-1 transcription factor subunit)
- PRDX1 (peroxiredoxin 1)
- EPHX2 (epoxide hydrolase 2)
- MAFF (MAF bZIP transcription factor F)
- GPX4 (glutathione peroxidase 4)
- ATF4 (activating transcription factor 4)
- KLHL1 (kelch like family member 1)
- SOD1 (superoxide dismutase 1)
- GSTM2 (glutathione S-transferase mu 2)
- GSTK1 (glutathione S-transferase kappa 1)
- MAFG (MAF bZIP transcription factor G)
- ATF2 (activating transcription factor 2)
- GPX1 (glutathione peroxidase 1)
- GSTA2 (glutathione S-transferase alpha 2)
- ATF7IP (activating transcription factor 7 interacting protein)
- MGST1 (microsomal glutathione S-transferase 1)
- PRDX2 (peroxiredoxin 2)
- GSTM7
- EPHX1 (epoxide hydrolase 1)
- GSTZ1 (glutathione S-transferase zeta 1)
- GSTT2 (glutathione S-transferase theta 2 (gene/pseudogene))
- ATF1-PS
- HMOX1 (heme oxygenase 1)
- GGT1 (gamma-glutamyltransferase 1)
- ATF1 (activating transcription factor 1)
- CAT (catalase)
- GPX7 (glutathione peroxidase 7)
- FOSL2 (FOS like 2, AP-1 transcription factor subunit)
- MAFK (MAF bZIP transcription factor K)
- GSTM5 (glutathione S-transferase mu 5)
- FOS (Fos proto-oncogene, AP-1 transcription factor subunit)
- KEAP1 (kelch like ECH associated protein 1)
- FOSL1 (FOS like 1, AP-1 transcription factor subunit)
- GSTA3 (glutathione S-transferase alpha 3)
- IDH1 (isocitrate dehydrogenase (NADP(+)) 1)
- ATF3 (activating transcription factor 3)
- GSR (glutathione-disulfide reductase)
- GSTM1 (glutathione S-transferase mu 1)
- KLHL10 (kelch like family member 10)
- GPX3 (glutathione peroxidase 3)
- GPX5 (glutathione peroxidase 5)
